coronary stenosis
Homo sapiens, Alliance of Genome Resources disease annotations

Narrowing or constriction of a coronary artery.

Identifier: DOID:4248
Synonyms: coronary artery stenoses; coronary artery stenosis; coronary stenoses
Parent terms: is a coronary artery disease; is a Coronary Disease
Child terms with annotated genes: coronary restenosis (17)
Evidence codes: IAGP association of genotype and phenotype; IDA direct assay; IEA electronic annotation; IEP expression pattern

Associated genes (11):
- MDK (midkine): implicated via orthology, IEA based on Mdk (Rno)
- PECAM1 (platelet and endothelial cell adhesion molecule 1): implicated, IAGP PMID:10571959
- EDN1 (endothelin 1): implicated, IDA PMID:10854676
- ITGAV (integrin subunit alpha V): implicated via orthology, IEA based on Itgav (Rno)
- IGF1R (insulin like growth factor 1 receptor): marker via orthology, IEA based on Igf1r (Rno)
- TNFRSF11B (TNF receptor superfamily member 11b): marker, IEP PMID:15569000
- LMCD1 (LIM and cysteine rich domains 1): marker, IEP PMID:32160773
- PHACTR1 (phosphatase and actin regulator 1): implicated, IAGP PMID:22745674
- APLN (apelin): marker, IEP PMID:19015606
- IGF1 (insulin like growth factor 1): marker via orthology, IEA based on Igf1 (Rno)
- CYP2R1 (cytochrome P450 family 2 subfamily R member 1): implicated, IAGP PMID:34262949

Further genes annotated to more specific terms (17):
- ITGB2 (integrin subunit beta 2)
- TNF (tumor necrosis factor)
- MBL2 (mannose binding lectin 2)
- NPY5R (neuropeptide Y receptor Y5)
- MMP7 (matrix metallopeptidase 7)
- HMOX1 (heme oxygenase 1)
- CXCL10 (C-X-C motif chemokine ligand 10)
- LOX (lysyl oxidase)
- MYC (MYC proto-oncogene, bHLH transcription factor)
- UCP3 (uncoupling protein 3)
- CDH13 (cadherin 13)
- MAPK1 (mitogen-activated protein kinase 1)
- CXCR3 (C-X-C motif chemokine receptor 3)
- BCHE (butyrylcholinesterase)
- OAZ1 (ornithine decarboxylase antizyme 1)
- TP53 (tumor protein p53)
- SPP1 (secreted phosphoprotein 1)
